Organism: Rattus norvegicus
Source: SMPDB, Enrichment Map gene sets
Note: members projected from human orthologs

Genes (29):
- Atp1a1 (ATPase Na+/K+ transporting subunit alpha 1)
- Atp1a2 (ATPase Na+/K+ transporting subunit alpha 2)
- Atp1a3 (ATPase Na+/K+ transporting subunit alpha 3)
- Atp1a4 (ATPase Na+/K+ transporting subunit alpha 4)
- Atp1b1 (ATPase Na+/K+ transporting subunit beta 1)
- Atp1b2 (ATPase Na+/K+ transporting subunit beta 2)
- Atp1b3 (ATPase Na+/K+ transporting subunit beta 3)
- Clcnkb (chloride voltage-gated channel Kb)
- Fxyd2 (FXYD domain-containing ion transport regulator 2)
- Nr3c2 (nuclear receptor subfamily 3, group C, member 2)
- Scnn1a (sodium channel epithelial 1 subunit alpha)
- Scnn1b (sodium channel epithelial 1 subunit beta)
- Scnn1g (sodium channel epithelial 1 subunit gamma)
- Slc12a1 (solute carrier family 12 member 1)
- Slc12a3 (solute carrier family 12 member 3)
- Slc12a6 (solute carrier family 12, member 6)
- Slc14a2 (solute carrier family 14 member 2)
- Slc1a1 (solute carrier family 1 member 1)
- Slc22a2 (solute carrier family 22 member 2)
- Slc22a6 (solute carrier family 22 member 6)
- Slc38a4 (solute carrier family 38, member 4)
- Slc3a1 (solute carrier family 3 member 1)
- Slc3a2 (solute carrier family 3 member 2)
- Slc6a20a (solute carrier family 6 member 20a)
- Slc7a5 (solute carrier family 7 member 5)
- Slc7a6 (solute carrier family 7 member 6)
- Slc7a7 (solute carrier family 7 member 7)
- Slc7a8 (solute carrier family 7 member 8)
- Slc7a9 (solute carrier family 7 member 9)

Pathway: Hartnup Disorder
Identifier: SMP0000189
